Gene list: HP_ABNORMAL_CNS_MYELINATION
Species: Homo sapiens
Database: MSigDB 2026.2.Hs, Human Phenotype Ontology
Description: Abnormal CNS myelination. An abnormality of myelination of nerves in the central nervous system. [https://orcid.org/0000-0002-9102-5232]
Exact source: HP:0011400

Members (469):
AARS1, ABAT, ABCD1, ACBD5, ACER3, ACOX1, ACTL6B, ACY1, ADAR, ADARB1, ADAT3, ADGRG1, ADSL, AFG2A, AFG3L2, AHCY, AHDC1, AIFM1, AIMP1, AIMP2, ALDH3A2, ALDH5A1, ALDH6A1, ALDH7A1, ALG13,
ALG14, ALG2, ALG8, ALG9, ALS2, AP3D1, ARF1, ARID1B, ARNT2, ARSA, ARX, ASH1L, ASPA, ATP11A, ATP13A2, ATP1A3, ATP6AP2, ATP6V1A, ATP9A, ATXN2, ATXN7L3, BAIAP2, BCAP31, BCAS3, BCS1L,
BMP4, BOLA3, BORCS8, BRAT1, C18orf32, C1R, C1S, C2CD3, C2orf69, CACNA1I, CARS1, CCT3, CDC40, CDK19, CHAMP1, CHASERR, CHKA, CILK1, CLCN3, CLCN7, CLDN11, CLPB, CLTC, CLTCL1, CNOT3,
CNTNAP1, COA8, COG3, COPB2, COX14, COX6B1, CSF1R, CTC1, CTNNB1, CTSK, CUL3, CYB5A, CYB5R3, CYP27A1, D2HGDH, DAG1, DALRD3, DARS1, DARS2, DBR1, DDOST, DDX6, DHX30, DHX37, DNM1L,
DOHH, DPAGT1, DYRK1A, EARS2, EDNRB, EIF2AK2, EIF2B1, ELFN1, ELOVL1, ELOVL4, EPRS1, ERCC1, ERCC2, ERCC3, ERCC6, ERCC8, ERLIN1, ESAM, EXOC2, EXOC8, EXOSC1, EXOSC2, EXOSC5, EZH2, FA2H,
FAM177A1, FANCB, FANCL, FAR1, FBP2, FBXL4, FBXO28, FCSK, FDXR, FH, FOCAD, FOXG1, FOXP1, FOXRED1, FRMD5, FRMPD4, FUCA1, FUS, FZR1, GAA, GABRA2, GABRA5, GABRG2, GALC, GAN,
GDAP1, GEMIN4, GET4, GFAP, GJC2, GLRX5, GLS, GLUL, GLYCTK, GNAO1, GNB2, GNE, GOLGA2, GPT2, GRIK2, GRM7, GTF2E2, GTF2H5, GTPBP1, GTPBP2, GTPBP3, H4C5, HCFC1, HEXB, HIKESHI,
HIVEP2, HLA-DQB1, HLA-DRB1, HMBS, HNRNPC, HS2ST1, HSD17B4, HSPD1, HTRA1, HYCC1, IARS2, IBA57, IDUA, IER3IP1, IFIH1, IFT56, INPP4A, INSR, INTS11, INTU, ISCA1, ISCA2, ITGAV, ITPA, JKAMP,
KARS1, KCNC2, KCNH5, KCNN2, KCNT1, KDM1A, KDM2B, KDM6B, KIDINS220, KIF5A, L2HGDH, LEMD2, LGI1, LIAS, LIPT1, LIPT2, LMX1B, LRPPRC, LSM11, LSM7, MADD, MAL, MAT1A, MCCC1, MCOLN1,
MDGA2, MDH2, MED16, MED17, MED27, MLYCD, MMACHC, MMADHC, MMUT, MORC2, MPLKIP, MPV17, MRPL39, MSL2, MT-ND1, MT-ND2, MT-ND3, MTHFS, MTTP, NACC1, NADK2, NAE1, NARS1, NARS2, NAV3,
NCDN, NDUFA1, NDUFA11, NDUFA6, NDUFA9, NDUFAF1, NDUFAF2, NDUFAF3, NDUFAF4, NDUFAF5, NDUFAF8, NDUFB10, NDUFB11, NDUFB3, NDUFB9, NDUFS1, NDUFS2, NDUFS3, NDUFS4, NDUFS6, NDUFS7, NDUFS8, NDUFV1, NDUFV2, NEDD4L,
NEUROD2, NGLY1, NIPBL, NKX6-2, NMNAT1, NOP10, NOTCH2NLC, NOTCH3, NRCAM, NRROS, NUBPL, NUP133, NUP188, PARS2, PC, PDYN, PEX1, PEX10, PEX13, PEX16, PEX19, PEX7, PGAP1, PGAP2, PGAP3,
PGM3, PHACTR1, PHGDH, PI4KA, PIBF1, PIGA, PIGG, PIGL, PIGO, PIGS, PIGU, PIGV, PIGW, PIGY, PKDCC, PLAA, PLEKHG2, PLP1, PLPBP, PNPT1, POGZ, POLR1A, POLR1C, POLR2A, POLR3A,
POLR3B, POU3F3, PPFIA3, PPFIBP1, PPIL1, PPP1R15B, PPP2CA, PPP2R1A, PPP2R5C, PPP3CA, PRF1, PRKDC, PRMT7, PRPS1, PRUNE1, PSAP, PTBP1, PTPMT1, PURA, PYCR2, QARS1, RAB11B, RAB3GAP1, RAP1GDS1, RARS1,
RBM8A, RBSN, REPS1, RERE, RFX7, RHOBTB2, RMND1, RNASEH2A, RNASEH2B, RNASEH2C, RNASET2, RNF113A, RNF13, RNF220, RNU2-2, RNU4-2, RNU7-1, SAMHD1, SCO2, SDHB, SEL1L, SETD1A, SHANK3, SHPK, SIGMAR1,
SIN3A, SLC12A5, SLC16A2, SLC19A1, SLC1A2, SLC1A4, SLC25A12, SLC2A1, SLC33A1, SLC35A2, SLC35B2, SLC6A1, SMG9, SMPD1, SMPD4, SNAPIN, SNIP1, SNORD118, SORD, SOX10, SP110, SPG11, SPOUT1, SPTAN1, SPTBN1,
SPTLC1, SPTLC2, STAMBP, STXBP1, SUMF1, SYNE1, TAF13, TAF2, TAOK1, TARDBP, TARS1, TBC1D24, TBCD, TEFM, TGFB1, TIAM1, TIMM22, TIMMDC1, TKFC, TMEM106B, TMEM126B, TMEM147, TMEM163, TMEM240, TMEM63A,
TMEM63B, TMTC3, TNPO2, TNR, TPR, TRA2B, TRAPPC11, TRAPPC2L, TREM2, TREX1, TRIM8, TRMT10A, TRMT2B, TRMT5, TRNT1, TRRAP, TUBB4A, TUFM, TXN2, UBA5, UBQLN2, UFC1, UGDH, UGGT1, UNC13A,
UPB1, VPS11, VPS33A, WARS1, WARS2, WDR26, WDR83OS, WSB2, WWOX, YIF1B, YME1L1, YRDC, YY1, ZC4H2, ZFX, ZMIZ1, ZNF148, ZNF335, ZNF526
